# GO0060997 dendritic spine morphogenesis

Organism: Mus musculus
Source: miEAA, miRWalk GO mature

microRNAs (15):
- mmu-miR-20a-5p
- mmu-miR-149-5p
- mmu-miR-7b-5p
- mmu-miR-217-5p
- mmu-miR-9-5p
- mmu-miR-214-3p
- mmu-miR-19b-3p
- mmu-miR-216a-5p
- mmu-miR-21a-5p
- mmu-miR-541-5p
- mmu-miR-205-5p
- mmu-miR-17-5p
- mmu-miR-486a-5p
- mmu-miR-18a-5p
- mmu-let-7b-5p
